Organism: Mus musculus
Source: Alliance of Genome Resources curated wild-type expression (part 2 of 11)
Aspect: anatomical structure
Further genes annotated only to more specific terms: 830

Genes expressed here, continued:
- Tmtc4: (TS28, knock-in reporter) PMID:24194600
- Ptger1: (TS28, RT-PCR)
- Sncb: (TS19, RNA in situ) PMID:16602821; (TS28, RNA in situ) PMID:16602821; 1 more
- Nos1: (TS25, immunohistochemistry) PMID:22262671; (TS26, immunohistochemistry) PMID:22262671; 6 more
- Gcdh: (TS28, RT-PCR)
- Tenm3: (TS17, RNA in situ) PMID:12915301; (TS20, RNA in situ) PMID:12915301; 1 more
- Strn: (TS23, RNA in situ) PMID:16602821; (TS19, RNA in situ) PMID:16602821; 1 more
- Tgif2: (TS21, RNA in situ) PMID:15618518; (TS18, RNA in situ) PMID:15618518; 3 more
- Dlx1: (TS22, RNA in situ) PMID:14681479
- Epn3: (TS28, knock-in reporter) PMID:24194600
- Dnaja4: (TS28, knock-in reporter) PMID:24194600
- Kif5c: (TS23, RNA in situ) PMID:21267068
- Ndufv3: (TS22, RNA in situ) PMID:12466854; (TS22, RNA in situ) PMID:14681479
- Ahctf1: (TS28, RNA in situ) PMID:16602821; (TS23, RNA in situ) PMID:16602821; 1 more
- Polr1b: (TS22, RNA in situ) PMID:14681479; (TS27, RNA in situ) PMID:16033648
- Nkd2 (naked cuticle 2): (TS23, RNA in situ) PMID:16602821; (TS19, RNA in situ) PMID:16602821; 1 more
- Plce1: (TS22, RNA in situ) PMID:14681479
- Rbpms2: (TS27, RNA in situ) PMID:16033648
- Sema3b: (TS28, RNA in situ) PMID:16602821; (TS23, RNA in situ) PMID:16602821; 1 more
- Pigs: (TS22, RNA in situ) PMID:14681479
- Zmat2: (TS21, RNA in situ) PMID:15618518
- Prkar2a (protein kinase, cAMP dependent regulatory, type II alpha): (TS28, RT-PCR)
- Nbn: (TS17, RNA in situ) PMID:10915761
- Rack1: (TS19, immunohistochemistry) PMID:16414032; (TS19, RNA in situ) PMID:16414032
- Ca14: (TS22, RNA in situ) PMID:14681479
- Fbxo38: (TS28, RNA in situ) PMID:16602821; (TS19, RNA in situ) PMID:16602821; 2 more
- Prkcz: (TS23, RNA in situ) PMID:16602821; (TS28, RT-PCR); 4 more
- Cmas: (TS22, RNA in situ) PMID:14681479
- Caprin1: (TS28, RNA in situ) PMID:16602821; (TS23, RNA in situ) PMID:16602821; 1 more
- Chl1: (TS28, RNA in situ) PMID:16602821; (TS19, RNA in situ) PMID:16602821; 1 more
- Bmp8a (bone morphogenetic protein 8a): (TS28, RT-PCR)
- Rnf25: (TS28, knock-in reporter) PMID:24194600
- Bmpr1a: (TS23, RNA in situ) PMID:16602821; (TS28, RNA in situ) PMID:16602821; 3 more
- Aifm2: (TS19, RNA in situ) PMID:16602821; (TS28, RNA in situ) PMID:16602821; 1 more
- B4galt6: (TS22, RNA in situ) PMID:14681479
- Ndufs5: (TS22, RNA in situ) PMID:14681479
- Anp32a: (TS22, RNA in situ) PMID:14681479
- Nck2: (TS28, RNA in situ) PMID:16602821; (TS19, RNA in situ) PMID:16602821; 1 more
- A2m (alpha-2-macroglobulin): (TS28, RNA in situ) PMID:16602821
- Ccdc92: (TS28, knock-in reporter) PMID:24194600
- Ccr2: (TS28, RT-PCR)
- Me1: (TS22, RNA in situ) PMID:14681479
- Lsm7 (LSM7 homolog, U6 small nuclear RNA and mRNA degradation associated): (TS27, RNA in situ) PMID:16033648
- Vars1: (TS22, RNA in situ) PMID:14681479
- Col9a2: (TS28, RNA in situ) PMID:16602821; (TS19, RNA in situ) PMID:16602821; 1 more
- Avpr1a: (TS19, RNA in situ) PMID:16602821; (TS23, RNA in situ) PMID:16602821; 1 more
- Amelx (amelogenin, X-linked): (TS22, immunohistochemistry) PMID:19097165; (TS19, immunohistochemistry) PMID:19097165; 1 more
- Kcnj2: (TS28, RT-PCR)
- Ncoa6: (TS22, RNA in situ) PMID:14681479; (TS28, RNA in situ) PMID:16602821; 2 more
- Mtnr1a: (TS28, RT-PCR)
- H2-D1: (TS28, RT-PCR)
- Cox4i2 (cytochrome c oxidase subunit 4I2): (TS22, RNA in situ) PMID:14681479
- Ap2b1: (TS22, RNA in situ) PMID:14681479; (TS23, RNA in situ) PMID:16602821; 2 more
- Atg12: (TS23, RNA in situ) PMID:16602821; (TS19, RNA in situ) PMID:16602821; 1 more
- Adamts5: (TS22, RNA in situ) PMID:12466854; (TS22, RNA in situ) PMID:14681479
- Pax6: (TS23, RNA in situ) PMID:16602821; (TS28, northern) PMID:1612585; 15 more
- Gdnf: (TS23, RNA in situ) PMID:16602821; (TS19, RNA in situ) PMID:16602821; 3 more
- Lrp5: (TS22, RNA in situ) PMID:14681479
- Mau2 (MAU2 sister chromatid cohesion factor): (TS22, RNA in situ) PMID:14681479
- Ptprj: (TS21, immunohistochemistry) PMID:19727691; (TS21, RT-PCR) PMID:19727691; 1 more
- Pde2a: (TS22, RNA in situ) PMID:14681479
- Cox10: (TS22, RNA in situ) PMID:14681479
- Rbmx: (TS27, RNA in situ) PMID:16033648
- Eif5: (TS21, RNA in situ) PMID:15618518
- Rexo1: (TS28, RNA in situ) PMID:16602821; (TS19, RNA in situ) PMID:16602821; 1 more
- Foxo1: (TS27, RNA in situ) PMID:15618518; (TS19, RNA in situ) PMID:16602821; 4 more
- Usp8: (TS22, immunohistochemistry) PMID:20633544; (TS20, immunohistochemistry) PMID:20633544; 4 more
- Erdr1y: (TS23, RNA in situ) PMID:16602821; (TS28, RNA in situ) PMID:16602821; 1 more
- Igf1: (TS19, RNA in situ) PMID:16602821; (TS23, RNA in situ) PMID:16602821; 2 more
- Qpct: (TS23, RNA in situ) PMID:26447138; (TS19, RNA in situ) PMID:26447138
- Eno3: (TS22, RNA in situ) PMID:17626619; (TS22, RNA in situ) PMID:14681479; 1 more
- Snai1: (TS27, RNA in situ) PMID:15618518
- Rasd1: (TS28, knock-in reporter) PMID:24194600
- Hspa12b: (TS23, RNA in situ) PMID:16602821; (TS19, RNA in situ) PMID:16602821; 1 more
- Trim9: (TS22, RNA in situ) PMID:11960705; (TS22, RNA in situ) PMID:14681479; 7 more
- Meis3: (TS21, RNA in situ) PMID:15618518; (TS19, RNA in situ) PMID:20059953
- Lamtor1: (TS28, knock-in reporter) PMID:24194600
- Ctnnd1: (TS19, RNA in situ) PMID:16602821; (TS28, RNA in situ) PMID:16602821; 1 more
- Tek: (TS19, RNA in situ) PMID:16602821; (TS23, RNA in situ) PMID:16602821; 1 more
- Mgst3: (TS22, RNA in situ) PMID:14681479
- Bace2: (TS28, RNA in situ) PMID:11032903; (TS22, RNA in situ) PMID:14681479
- Limd2: (TS28, RNA in situ) PMID:16602821; (TS23, RNA in situ) PMID:16602821; 1 more
- Slc22a3 (solute carrier family 22 (organic cation transporter), member 3): (TS28, RNA in situ) PMID:25642596
- Mat2b: (TS22, RNA in situ) PMID:14681479
- Dbt: (TS22, RNA in situ) PMID:14681479
- Pou4f1: (TS24, knock-in reporter) PMID:18280463; (TS27, immunohistochemistry) PMID:8645597; 11 more
- Rtkn (rhotekin): (TS28, RT-PCR)
- Chsy1: (TS22, RNA in situ) PMID:14681479
- Tmprss15: (TS22, RNA in situ) PMID:12466854
- A1cf: (TS27, RNA in situ) PMID:16033648
- Crxos: (TS28, RNA in situ) PMID:16602821; (TS19, RNA in situ) PMID:16602821; 1 more
- Nudt9: (TS28, RNA in situ) PMID:16602821; (TS19, RNA in situ) PMID:16602821; 1 more
- Ptprz1: (TS23, immunohistochemistry) PMID:9593903; (TS23, RNA in situ) PMID:16602821; 6 more
- Crocc2: (TS23, RNA in situ) PMID:21267068
- Ccr5: (TS23, RNA in situ) PMID:16602821; (TS28, RNA in situ) PMID:16602821; 2 more
- Atp5pd: (TS22, RNA in situ) PMID:14681479
- Bcar1 (breast cancer anti-estrogen resistance 1): (TS28, RT-PCR)
- Mir124a-1: (TS27, northern) PMID:15845075; (TS28, northern) PMID:15845075
- Psmg1: (TS22, RNA in situ) PMID:12466854; (TS28, RNA in situ) PMID:16602821; 2 more
- Cyb5r3: (TS28, knock-in reporter) PMID:24194600
- Mdm2: (TS28, RT-PCR)
- Rfx7: (TS22, RNA in situ) PMID:14681479
- Man1a: (TS22, RNA in situ) PMID:14681479
- Ube2m: (TS28, knock-in reporter) PMID:24194600
- Sppl3: (TS19, RNA in situ) PMID:16602821; (TS28, RNA in situ) PMID:16602821; 1 more
- Calm3: (TS22, RNA in situ) PMID:14681479
- Epb41l1: (TS28, knock-in reporter) PMID:24194600
- Otx1: (TS17, RNA in situ) PMID:15084464; (TS17, RNA in situ) PMID:15618518; 13 more
- Olfml3 (olfactomedin-like 3): (TS17, knock-in reporter) PMID:16172977
- C5ar1: (TS17, RNA in situ) PMID:23420882
- Ddo (D-aspartate oxidase): (TS28, RNA in situ) PMID:26961959; (TS22, RNA in situ) PMID:14681479
- Nbr1: (TS28, RNA in situ) PMID:16602821; (TS19, RNA in situ) PMID:16602821; 1 more
- Gins1 (GINS complex subunit 1): (TS22, RNA in situ) PMID:14681479
- Rimkla: (TS28, RNA in situ) PMID:21454531
- Camk2n1: (TS19, RNA in situ) PMID:20693275
- Iars1 (isoleucyl-tRNA synthetase 1): (TS22, RNA in situ) PMID:14681479
- Trim21: (TS28, RNA in situ) PMID:16602821; (TS19, RNA in situ) PMID:16602821; 1 more
- Nrp2: (TS23, RNA in situ) PMID:32561725; (TS23, RNA in situ) PMID:16602821; 2 more
- Lrat: (TS28, knock-in reporter) PMID:24194600
- Gpr85: (TS17, RNA in situ) PMID:15018813
- Ednra: (TS28, knock-in reporter) PMID:24194600
- Mir490: (TS23, RNA in situ) PMID:21267068
- Syne1: (TS22, RNA in situ) PMID:14681479
- E2f1: (TS21, RNA in situ) PMID:15618518; (TS17, RNA in situ) PMID:9376316; 1 more
- Adcy4: (TS22, RNA in situ) PMID:14681479; (TS28, RT-PCR)
- Klf13: (TS22, RNA in situ) PMID:14681479
- Tspan7: (TS28, RNA in situ) PMID:16602821; (TS19, RNA in situ) PMID:16602821; 1 more
- Sfn: (TS22, RNA in situ) PMID:14681479
- Sox11: (TS23, RNA in situ) PMID:16602821; (TS22, RNA in situ) PMID:14681479; 7 more
- Mrpl40: (TS28, RT-PCR) PMID:14614146
- Adhfe1: (TS22, RNA in situ) PMID:14681479
- Farp1: (TS19, RNA in situ) PMID:16602821; (TS23, RNA in situ) PMID:16602821; 1 more
- Sox18: (TS28, knock-in reporter) PMID:24194600
- Bmi1: (TS19, RNA in situ) PMID:16602821; (TS26, RNA in situ) PMID:16786585; 4 more
- Tsc2 (TSC complex subunit 2): (TS28, RNA in situ) PMID:16602821; (TS19, RNA in situ) PMID:16602821; 1 more
- Camkk1: (TS28, RNA in situ) PMID:16602821; (TS23, RNA in situ) PMID:16602821
- Pdgfa: (TS28, RT-PCR); (TS26, RNA in situ) PMID:1986867
- Donson: (TS22, RNA in situ) PMID:12466854
- Dlat: (TS22, RNA in situ) PMID:14681479
- Tnmd: (TS27, northern) PMID:11357195
- Atrip: (TS28, knock-in reporter) PMID:24194600
- Akr1b1 (aldo-keto reductase family 1 member B): (TS22, RNA in situ) PMID:14681479
- Mtcp1 (mature T cell proliferation 1): (TS28, RT-PCR)
- Elovl5: (TS22, RNA in situ) PMID:14681479
- Rrm2 (ribonucleotide reductase M2): (TS22, RNA in situ) PMID:14681479
- Smarcad1: (TS20, RNA in situ) PMID:1489724; (TS26, knock-in reporter) PMID:1489724; 4 more
- Ncoa3 (nuclear receptor coactivator 3): (TS27, RNA in situ) PMID:16033648
- Gsta2: (TS22, RNA in situ) PMID:14681479
- Atp6v1b1: (TS23, RNA in situ) PMID:21267068
- Ndufv1: (TS28, knock-in reporter) PMID:24194600
- Mcm2: (TS19, RNA in situ) PMID:20059953; (TS17, RNA in situ) PMID:20059953
- Stac3 (SH3 and cysteine rich domain 3): (TS28, RT-PCR) PMID:23818578
- Nkx2-1: (TS19, RNA in situ) PMID:16602821; (TS22, RNA in situ) PMID:14681479; 2 more
- Ppih: (TS19, RNA in situ) PMID:16602821; (TS28, RNA in situ) PMID:16602821; 1 more
- Usp16: (TS22, RNA in situ) PMID:14681479
- Jund: (TS22, RNA in situ) PMID:14681479; (TS28, RT-PCR)
- Cit: (TS28, RNA in situ) PMID:16602821; (TS23, RNA in situ) PMID:16602821; 1 more
- Efna4: (TS19, RNA in situ) PMID:16602821; (TS28, RNA in situ) PMID:16602821; 1 more
- Acsl5: (TS22, RNA in situ) PMID:14681479; (TS28, knock-in reporter) PMID:24194600
- Ebf3: (TS23, RNA in situ) PMID:37298722; (TS24, knock-in reporter) PMID:24786561; 9 more
- Rabac1: (TS28, knock-in reporter) PMID:24194600
- Nfkb1: (TS22, RNA in situ) PMID:14681479
- Alg11: (TS28, knock-in reporter) PMID:24194600
- Arl5c: (TS28, knock-in reporter) PMID:24194600
- Stat2: (TS21, RNA in situ) PMID:15618518
- Rims4: (TS19, RNA in situ) PMID:16602821; (TS23, RNA in situ) PMID:16602821; 1 more
- Lrfn4: (TS17, RNA in situ) PMID:18848646
- Epb41l3: (TS23, RNA in situ) PMID:16602821; (TS19, RNA in situ) PMID:16602821; 1 more
- Sstr2: (TS28, RT-PCR); (TS28, RNA in situ) PMID:16602821; 1 more
- Efna2 (ephrin A2): (TS28, knock-in reporter) PMID:24194600; (TS26, RNA in situ) PMID:10958785; 6 more
- Tm4sf4: (TS28, knock-in reporter) PMID:24194600
- Grm3: (TS22, RNA in situ) PMID:17953485; (TS22, RNA in situ) PMID:14681479; 2 more
- Atp8a1: (TS22, RNA in situ) PMID:14681479
- Prc1 (protein regulator of cytokinesis 1): (TS22, RNA in situ) PMID:14681479
- Panx1: (TS17, RNA in situ) PMID:26453396; (TS19, RNA in situ) PMID:26453396
- Vcam1: (TS23, RNA in situ) PMID:16602821; (TS19, RNA in situ) PMID:16602821; 1 more
- Pabpc1: (TS27, RNA in situ) PMID:16033648
- Prr15l: (TS28, knock-in reporter) PMID:24194600
- Slc25a22: (TS23, RNA in situ) PMID:21267068; (TS22, RNA in situ) PMID:14681479
- Cacng3: (TS28, RNA in situ) PMID:16602821; (TS23, RNA in situ) PMID:16602821; 1 more
- Nmnat2: (TS22, RNA in situ) PMID:14681479; (TS23, RNA in situ) PMID:21267068
- Trim28: (TS28, RNA in situ) PMID:16602821; (TS21, RNA in situ) PMID:15618518; 3 more
- Camk2a: (TS28, RT-PCR); (TS28, RNA in situ) PMID:16602821; 2 more
- Cfap410: (TS22, RNA in situ) PMID:12466854; (TS22, RNA in situ) PMID:14681479
- Hspb8 (heat shock protein family B (small) member 8): (TS22, RNA in situ) PMID:14681479
- Akna: (TS19, RNA in situ) PMID:16602821; (TS22, RNA in situ) PMID:14681479; 2 more
- Camk2g: (TS28, RNA in situ) PMID:16602821; (TS19, RNA in situ) PMID:16602821; 2 more
- Apof: (TS28, knock-in reporter) PMID:24194600
- Ip6k2: (TS22, RNA in situ) PMID:14681479
- Zc2hc1a: (TS23, RNA in situ) PMID:21267068
- Stxbp5l: (TS28, knock-in reporter) PMID:24194600
- Eno1: (TS22, RNA in situ) PMID:17626619; (TS22, RNA in situ) PMID:14681479; 3 more
- Pde5a: (TS22, RNA in situ) PMID:14681479
- Kif26b: (TS28, knock-in reporter) PMID:24194600
- Myt1l: (TS20, RNA in situ) PMID:24214099; (TS19, RNA in situ) PMID:16602821; 5 more
- Slc8a1: (TS23, RNA in situ) PMID:21267068; (TS22, RNA in situ) PMID:14681479
- Thra: (TS22, RNA in situ) PMID:14681479; (TS19, RNA in situ) PMID:20059953; 2 more
- Dnaja1: (TS28, knock-in reporter) PMID:24194600
- Ssbp2: (TS28, knock-in reporter) PMID:24194600; (TS23, RNA in situ) PMID:21267068
- Plk1 (polo like kinase 1): (TS22, RNA in situ) PMID:14681479
- Fzd4: (TS17, RNA in situ) PMID:35831952; (TS28, knock-in reporter) PMID:24194600; 2 more
- Hsf4: (TS28, knock-in reporter) PMID:24194600
- Sort1: (TS23, RNA in situ) PMID:16602821; (TS28, RNA in situ) PMID:16602821; 1 more
- Pip5k1a: (TS22, RNA in situ) PMID:14681479
- Zcchc10: (TS27, RNA in situ) PMID:16033648
- Gnpat: (TS22, RNA in situ) PMID:14681479
- Pkp4: (TS28, knock-in reporter) PMID:24194600
- Ttyh1: (TS22, RNA in situ) PMID:14681479; (TS22, RNA in situ) PMID:17953485
- Chrm2: (TS23, RNA in situ) PMID:16602821; (TS19, RNA in situ) PMID:16602821; 1 more
- Acsm2: (TS28, knock-in reporter) PMID:24194600
- Ppm1n: (TS23, RNA in situ) PMID:16602821; (TS28, RNA in situ) PMID:16602821; 1 more
- Tia1: (TS27, RNA in situ) PMID:16033648
- Klhdc7a: (TS28, knock-in reporter) PMID:24194600
- Nr1h3: (TS28, knock-in reporter) PMID:24194600
- Rnf187: (TS27, RNA in situ) PMID:15618518
- Plcb3: (TS22, RNA in situ) PMID:14681479
- Apbb1: (TS22, RNA in situ) PMID:14681479
- Tnks2: (TS28, knock-in reporter) PMID:24194600
- Tgtp2: (TS22, RNA in situ) PMID:14681479
- Pigm: (TS28, knock-in reporter) PMID:24194600
- Slc7a4 (solute carrier family 7 (cationic amino acid transporter, y+ system), member 4): (TS23, RNA in situ) PMID:21267068; (TS22, RNA in situ) PMID:14681479
- Lta4h: (TS22, RNA in situ) PMID:14681479
- Plxna2: (TS22, RNA in situ) PMID:15661641
- Pfkm: (TS22, RNA in situ) PMID:14681479; (TS22, RNA in situ) PMID:17626619
- Ncor2: (TS19, RNA in situ) PMID:20059953
- Brd4: (TS21, RNA in situ) PMID:15618518; (TS27, RNA in situ) PMID:15618518
- H2bc4: (TS22, RNA in situ) PMID:14681479
- Glrx2: (TS22, RNA in situ) PMID:14681479
- Tyms: (TS20, knock-in reporter) PMID:24194600; (TS22, RNA in situ) PMID:14681479
- Clpx: (TS28, knock-in reporter) PMID:24194600
- Cdkn2c: (TS23, RNA in situ) PMID:16602821; (TS19, RNA in situ) PMID:16602821; 1 more
- Hspa12a: (TS28, RNA in situ) PMID:16602821; (TS23, RNA in situ) PMID:16602821; 1 more
- Chrnb3: (TS23, RNA in situ) PMID:16602821; (TS28, RNA in situ) PMID:16602821
- Mir128-1 (microRNA 128-1): (TS27, northern) PMID:15845075; (TS28, northern) PMID:15845075
- Pla2r1 (phospholipase A2 receptor 1): (TS19, RNA in situ) PMID:16602821; (TS28, RNA in situ) PMID:16602821; 1 more
- Chrna3: (TS28, RNA in situ) PMID:16602821; (TS23, RNA in situ) PMID:16602821; 1 more
- Gstt2: (TS28, RT-PCR)
- Castor1: (TS28, knock-in reporter) PMID:24194600
- Ppp1r14b: (TS21, RNA in situ) PMID:15618518
- Gapdh: (TS22, RNA in situ) PMID:14681479; (TS22, RNA in situ) PMID:17626619
- Akt2: (TS23, RNA in situ) PMID:16602821; (TS19, RNA in situ) PMID:16602821; 1 more
- Vldlr: (TS22, RNA in situ) PMID:14681479
- Rab43: (TS28, knock-in reporter) PMID:24194600
- Zfp862-ps: (TS27, RNA in situ) PMID:15618518
- Dlg3: (TS19, RNA in situ) PMID:16602821; (TS23, RNA in situ) PMID:16602821; 1 more
- Rax: (TS22, RNA in situ) PMID:14681479
- Tut1: (TS27, RNA in situ) PMID:16033648
- Eif4e3: (TS19, RNA in situ) PMID:16602821; (TS23, RNA in situ) PMID:16602821; 1 more
- Phf8: (TS24, RNA in situ) PMID:16199551
- Ccl25: (TS23, RNA in situ) PMID:16602821; (TS28, RNA in situ) PMID:16602821; 1 more
- Nfib: (TS27, RNA in situ) PMID:15618518; (TS21, RNA in situ) PMID:15618518; 2 more
- Kif17: (TS28, RNA in situ) PMID:16602821; (TS19, RNA in situ) PMID:16602821; 1 more
- Slx9: (TS22, RNA in situ) PMID:12466854
- Srek1: (TS27, RNA in situ) PMID:16033648
- Slc4a10 (solute carrier family 4, sodium bicarbonate cotransporter-like, member 10): (TS22, RNA in situ) PMID:14681479; (TS22, RNA in situ) PMID:15567717; 1 more
- Jak1: (TS28, RT-PCR)
- Drosha: (TS28, RNA in situ) PMID:16602821; (TS23, RNA in situ) PMID:16602821; 1 more
- Wfdc2: (TS19, RNA in situ) PMID:16602821; (TS28, RNA in situ) PMID:16602821; 1 more
- Gdf11: (TS28, RNA in situ) PMID:10072786
- Magel2: (TS17, RNA in situ) PMID:10915770; (TS22, RT-PCR); 2 more
- Mir125a: (TS27, northern) PMID:15845075; (TS28, northern) PMID:15845075
- Lgr5: (TS19, immunohistochemistry) PMID:30146491; (TS21, RNA in situ) PMID:9920770
- Tnfrsf8: (TS28, RT-PCR)
- Crnkl1: (TS27, RNA in situ) PMID:16033648
- Ctsa: (TS22, RNA in situ) PMID:14681479
- Cpe: (TS20, RNA in situ) PMID:27709799; (TS28, RNA in situ) PMID:16602821; 4 more
- Nup50: (TS23, RNA in situ) PMID:16602821; (TS19, RNA in situ) PMID:16602821; 1 more
- Plekha8: (TS28, knock-in reporter) PMID:24194600
- Pspc1: (TS22, western) PMID:23308148; (TS20, RNA in situ) PMID:23308148; 1 more
- Slc23a2: (TS19, RNA in situ) PMID:16602821; (TS23, RNA in situ) PMID:16602821; 1 more
- Adcy6: (TS22, RNA in situ) PMID:14681479; (TS19, RNA in situ) PMID:16602821; 3 more
- Ajap1: (TS28, knock-in reporter) PMID:24194600
- Crx (cone-rod homeobox): (TS22, RNA in situ) PMID:14681479
- Eps8l1: (TS28, knock-in reporter) PMID:24194600
- Ube3b: (TS22, RNA in situ) PMID:14681479
- Cat: (TS22, RNA in situ) PMID:14681479
- Lmo1: (TS21, RNA in situ) PMID:15618518; (TS22, RNA in situ) PMID:14681479; 7 more
- Lypd6: (TS19, RNA in situ) PMID:16602821; (TS23, RNA in situ) PMID:16602821; 1 more
- Mmp15: (TS22, RNA in situ) PMID:14681479
- Plxnb1: (TS22, RNA in situ) PMID:15661641; (TS22, RNA in situ) PMID:14681479
- Pinx1: (TS27, RNA in situ) PMID:16033648
- Mageh1: (TS26, RT-PCR); (TS22, RNA in situ) PMID:14681479; 2 more
- Phox2a (paired-like homeobox 2a): (TS17, immunohistochemistry) PMID:9374403; (TS21, RNA in situ) PMID:15618518; 2 more
- Itm2b: (TS19, RNA in situ) PMID:16602821; (TS28, RNA in situ) PMID:16602821; 1 more
- Klf15 (Kruppel-like transcription factor 15): (TS20, RNA in situ) PMID:15953540
- Gsdme (gasdermin E): (TS28, RT-PCR)
- Adarb1: (TS28, RNA in situ) PMID:16602821; (TS19, RNA in situ) PMID:16602821; 1 more
- Diras1: (TS28, RNA in situ) PMID:16602821; (TS23, RNA in situ) PMID:21267068; 2 more
- Septin6 (septin 6): (TS19, RNA in situ) PMID:16602821; (TS28, knock-in reporter) PMID:24194600; 2 more
- Ippk: (TS28, knock-in reporter) PMID:24194600; (TS22, RNA in situ) PMID:14681479
- Fzd2: (TS17, RNA in situ) PMID:17582687; (TS20, RNA in situ) PMID:17582687; 2 more
- Grid2 (glutamate receptor, ionotropic, delta 2): (TS28, RT-PCR)
- Chd8: (TS22, RNA in situ) PMID:30277262; (TS28, western) PMID:27602517; 1 more
- Ap3d1: (TS23, RNA in situ) PMID:16602821; (TS28, RNA in situ) PMID:16602821; 1 more
- Cdh18: (TS28, RNA in situ) PMID:16602821
- Hcrt: (TS19, RNA in situ) PMID:16602821; (TS23, RNA in situ) PMID:16602821; 1 more
- Pcsk1: (TS22, RNA in situ) PMID:14681479
- Ccdc91: (TS23, RNA in situ) PMID:16602821; (TS28, RNA in situ) PMID:16602821; 1 more
- Mir3099: (TS21, RNA in situ) PMID:21466694; (TS19, RNA in situ) PMID:21466694
- Celf6: (TS27, RNA in situ) PMID:16033648
- Galnt1 (polypeptide N-acetylgalactosaminyltransferase 1): (TS19, RNA in situ) PMID:16602821; (TS28, RNA in situ) PMID:16602821; 3 more
- Ccnc: (TS23, RNA in situ) PMID:16602821; (TS19, RNA in situ) PMID:16602821; 1 more
- Sbk1: (TS22, RNA in situ) PMID:14681479
- Fez1: (TS17, RNA in situ) PMID:15649943
- Nkx2-2 (NK2 homeobox 2): (TS23, immunohistochemistry) PMID:15071116; (TS20, immunohistochemistry) PMID:21576465; 11 more
- Gprc5b: (TS28, knock-in reporter) PMID:24194600
- Chst15: (TS22, RNA in situ) PMID:14681479
- Smu1: (TS28, RNA in situ) PMID:16602821; (TS19, RNA in situ) PMID:16602821; 1 more
- Agl: (TS22, RNA in situ) PMID:14681479
- Rcan1: (TS19, RNA in situ) PMID:11231093; (TS22, RNA in situ) PMID:14681479
- Nras (Nras proto-oncogene, GTPase): (TS28, RNA in situ) PMID:16602821; (TS23, RNA in situ) PMID:16602821; 1 more
- Slc16a1: (TS23, RNA in situ) PMID:21267068; (TS22, RNA in situ) PMID:14681479
- Ide: (TS22, RNA in situ) PMID:14681479
- Adcy8: (TS22, RNA in situ) PMID:14681479; (TS23, RNA in situ) PMID:15844169
- Hes7: (TS27, RNA in situ) PMID:15618518; (TS21, RNA in situ) PMID:15618518
- Kap: (TS28, RT-PCR)
- Alg8: (TS22, RNA in situ) PMID:14681479
- Rrm1: (TS22, RNA in situ) PMID:14681479
- Wapl: (TS22, RNA in situ) PMID:14681479
- Arpc1a: (TS19, RNA in situ) PMID:16602821; (TS28, RNA in situ) PMID:16602821; 1 more
- Cdh4: (TS23, RNA in situ) PMID:16602821; (TS26, immunohistochemistry) PMID:11731235; 8 more
- Stat1: (TS28, RT-PCR)
- Nrtn: (TS28, RNA in situ) PMID:16602821; (TS22, RNA in situ) PMID:14681479; 2 more
- Tmeff1: (TS22, RNA in situ) PMID:14681479
- Cyp27a1: (TS19, RNA in situ) PMID:16602821; (TS23, RNA in situ) PMID:16602821; 1 more
- Syn3 (synapsin III): (TS28, knock-in reporter) PMID:24194600
- Rgs7: (TS23, RNA in situ) PMID:21267068
- Espl1: (TS22, RNA in situ) PMID:14681479
- Rp9: (TS28, knock-in reporter) PMID:24194600
- Birc5: (TS22, RNA in situ) PMID:14681479
- Pax3: (TS17, RNA in situ) PMID:15618518; (TS17, RNA in situ) PMID:9169845; 7 more
- Slc13a3 (solute carrier family 13 (sodium-dependent dicarboxylate transporter), member 3): (TS19, RNA in situ) PMID:16602821; (TS28, RNA in situ) PMID:16602821; 2 more
- Slc26a2: (TS28, RT-PCR)
- Adgrl1: (TS23, RNA in situ) PMID:16602821; (TS19, RNA in situ) PMID:16602821; 1 more
- Ccr6: (TS28, RNA in situ) PMID:16602821; (TS23, RNA in situ) PMID:16602821; 1 more
- Zmynd15: (TS19, RNA in situ) PMID:16602821; (TS28, RNA in situ) PMID:16602821; 1 more
- Fam234b (family with sequence similarity 234, member B): (TS28, RNA in situ) PMID:16602821; (TS19, RNA in situ) PMID:16602821; 1 more
- Stk38: (TS28, knock-in reporter) PMID:24194600
- Sesn2 (sestrin 2): (TS28, RNA in situ) PMID:16602821; (TS19, RNA in situ) PMID:16602821; 1 more
- Plk3: (TS19, RNA in situ) PMID:16602821; (TS23, RNA in situ) PMID:16602821; 1 more
- Zic2: (TS19, RNA in situ) PMID:20059953; (TS20, RNA in situ) PMID:15736266; 4 more
- Esrrg: (TS26, RNA in situ) PMID:11025225; (TS20, RNA in situ) PMID:10631096; 5 more
- Amigo2 (adhesion molecule with Ig like domain 2): (TS17, RNA in situ) PMID:18848646
- Slc35e4: (TS22, RNA in situ) PMID:14681479
- Plcl1 (phospholipase C-like 1): (TS22, RNA in situ) PMID:14681479
- Copg1: (TS22, RNA in situ) PMID:14681479
- Ptger4: (TS19, RNA in situ) PMID:16602821; (TS28, RNA in situ) PMID:16602821; 1 more
- Dpf2: (TS19, RNA in situ) PMID:16602821; (TS23, RNA in situ) PMID:16602821; 2 more
- Frk: (TS28, RT-PCR)
- Brap: (TS23, RNA in situ) PMID:16602821; (TS21, RNA in situ) PMID:15618518; 2 more
- Lrrc14 (leucine rich repeat containing 14): (TS18, RNA in situ) PMID:19720120; (TS23, RNA in situ) PMID:19720120; 1 more
- Olig1: (TS27, RNA in situ) PMID:15618518; (TS23, RNA in situ) PMID:16602821; 3 more
- Ago3: (TS27, RNA in situ) PMID:16033648
- Smad1: (TS22, RNA in situ) PMID:14681479
- Zfp740: (TS21, RNA in situ) PMID:15618518
- Wls: (TS22, immunohistochemistry) PMID:20549736; (TS17, knock-in reporter) PMID:25209290; 2 more
- A230006K03Rik: (TS28, RT-PCR) PMID:16404148
- Itgb5: (TS28, RT-PCR); (TS22, RNA in situ) PMID:8821033
- Otx2: (TS19, RNA in situ) PMID:8837770; (TS19, RNA in situ) PMID:37298722; 45 more
- Ghsr (growth hormone secretagogue receptor): (TS23, RNA in situ) PMID:21267068; (TS28, knock-in reporter) PMID:24194600
- Onecut1 (one cut domain, family member 1): (TS21, RNA in situ) PMID:15618518; (TS25, RNA in situ) PMID:9441665; 2 more
- Pdx1: (TS28, RT-PCR)
- Cnot8: (TS28, western) PMID:21741365
- Rxra: (TS17, RNA in situ) PMID:15618518; (TS18, RNA in situ) PMID:15618518; 1 more
- Rars1: (TS22, RNA in situ) PMID:14681479
- Frs3 (fibroblast growth factor receptor substrate 3): (TS17, RNA in situ) PMID:11335123; (TS18, RNA in situ) PMID:11335123
- Mical3: (TS23, RNA in situ) PMID:21267068
- Cd4: (TS28, RT-PCR)
- Prpf8: (TS27, RNA in situ) PMID:16033648
- Fth1: (TS28, knock-in reporter) PMID:24194600; (TS23, RNA in situ) PMID:16602821; 3 more
- Polr3h: (TS22, RNA in situ) PMID:14681479
- Calhm2: (TS28, knock-in reporter) PMID:24194600
- Cep83 (centrosomal protein 83): (TS28, knock-in reporter) PMID:24194600
- Mobp: (TS28, RNA in situ) PMID:16602821; (TS28, RNA in situ) PMID:9272636; 2 more
- Atic: (TS22, RNA in situ) PMID:14681479; (TS23, RNA in situ) PMID:16602821; 2 more
- Syt5: (TS22, RNA in situ) PMID:14681479
- Gnpnat1: (TS22, RNA in situ) PMID:14681479
- Pcbp3: (TS22, RNA in situ) PMID:12466854; (TS22, RNA in situ) PMID:14681479; 1 more
- Ptprg: (TS21, immunohistochemistry) PMID:19727691; (TS22, knock-in reporter) PMID:16782895; 6 more
- Slc13a1: (TS23, RNA in situ) PMID:21267068; (TS22, RNA in situ) PMID:14681479
- Fbxo30: (TS28, knock-in reporter) PMID:24194600
- Tmem14c: (TS23, RNA in situ) PMID:21267068
- Hlf: (TS22, RNA in situ) PMID:14681479
- Pde7a: (TS22, RNA in situ) PMID:14681479
- Smpd2: (TS22, RNA in situ) PMID:14681479
- Csn3: (TS23, RNA in situ) PMID:16602821; (TS28, RNA in situ) PMID:16602821; 1 more
- Col2a1: (TS17, immunohistochemistry) PMID:1879364; (TS20, RNA in situ) PMID:1879363; 1 more
- Unc119b: (TS28, knock-in reporter) PMID:24194600; (TS23, RNA in situ) PMID:21267068
- Ring1: (TS26, RNA in situ) PMID:16786585; (TS21, RNA in situ) PMID:16786585; 1 more
- Magea2: (TS22, RT-PCR); (TS26, RT-PCR); 1 more
- Prkra: (TS27, RNA in situ) PMID:16033648
- Fbln5: (TS28, RNA in situ) PMID:16602821
- Slc39a12 (solute carrier family 39 (zinc transporter), member 12): (TS22, RNA in situ) PMID:14681479
- Nudt14: (TS28, knock-in reporter) PMID:24194600
- Ntn4: (TS19, RNA in situ) PMID:16602821; (TS23, RNA in situ) PMID:16602821; 1 more
- Epha8: (TS28, RNA in situ) PMID:16602821; (TS22, RNA in situ) PMID:14681479; 4 more
- Ppfia2: (TS28, western) PMID:21618221
- Slc12a5: (TS28, RNA in situ) PMID:16602821; (TS23, RNA in situ) PMID:16602821; 1 more
- Hs6st1: (TS22, RNA in situ) PMID:14681479; (TS20, RT-PCR) PMID:12460940; 1 more
- Pipox: (TS22, RNA in situ) PMID:14681479
- Capg: (TS23, RNA in situ) PMID:16602821; (TS28, RNA in situ) PMID:16602821; 1 more
- Atp2b1 (ATPase, Ca++ transporting, plasma membrane 1): (TS22, RNA in situ) PMID:14681479; (TS28, knock-in reporter) PMID:24194600
- Ndufab1: (TS22, RNA in situ) PMID:14681479
- Ncoa1: (TS28, knock-in reporter) PMID:24194600
- Cnmd: (TS19, RNA in situ) PMID:16602821; (TS28, RNA in situ) PMID:16602821; 1 more
- Kcnh7: (TS28, RNase protection) PMID:14643686; (TS21, RNA in situ) PMID:14643686
- E2f3: (TS22, RNA in situ) PMID:14681479
- Fgf14: (TS22, RNA in situ) PMID:14681479
- Setd6: (TS28, knock-in reporter) PMID:24194600
- Apoc2 (apolipoprotein C2): (TS19, RNA in situ) PMID:16602821; (TS23, RNA in situ) PMID:16602821; 1 more
- Mylip (myosin regulatory light chain interacting protein): (TS28, knock-in reporter) PMID:24194600; (TS22, RNA in situ) PMID:14681479
- Pitpnc1: (TS28, RNA in situ) PMID:16602821; (TS23, RNA in situ) PMID:16602821; 1 more
- Qrfprl: (TS22, RNA in situ) PMID:14681479
- Tead1: (TS21, RNA in situ) PMID:15618518
- Strap: (TS18, RT-PCR) PMID:32853992; (TS27, RT-PCR) PMID:32853992; 7 more
- Rfx3: (TS21, RNA in situ) PMID:15618518; (TS27, RNA in situ) PMID:15618518
- Pds5b: (TS22, RNA in situ) PMID:14681479
- Aldoa (aldolase A, fructose-bisphosphate): (TS22, RNA in situ) PMID:17626619; (TS22, RNA in situ) PMID:14681479
- Nr4a3 (nuclear receptor subfamily 4, group A, member 3): (TS21, RNA in situ) PMID:15618518
- Amer1 (APC membrane recruitment 1): (TS19, RNA in situ) PMID:20503382; (TS22, RNA in situ) PMID:20503382
- Aebp1: (TS28, knock-in reporter) PMID:24194600
- Tlcd5: (TS28, knock-in reporter) PMID:24194600
- Rtn4: (TS26, RT-PCR) PMID:22860215; (TS26, immunohistochemistry) PMID:22860215; 4 more
- 4930563E22Rik: (TS28, knock-in reporter) PMID:24194600
- Lhx5: (TS17, RNA in situ) PMID:15618518; (TS17, RNA in situ) PMID:9022063; 7 more
- Avpr2: (TS19, RNA in situ) PMID:16602821; (TS28, RNA in situ) PMID:16602821; 1 more
- Nkx6-1: (TS26, immunohistochemistry) PMID:20549744; (TS23, RNA in situ) PMID:20549744; 6 more
- Ncoa5: (TS28, knock-in reporter) PMID:24194600
- Cpd: (TS22, RNA in situ) PMID:14681479
- Ghrh: (TS22, RNA in situ) PMID:14681479; (TS28, RT-PCR)
- Mir107: (TS20, RNA in situ) PMID:20558326; (TS17, RNA in situ) PMID:20558326
- Trank1: (TS23, RNA in situ) PMID:21267068
- Ltbr: (TS28, RT-PCR)
- Ccr8 (C-C motif chemokine receptor 8): (TS19, RNA in situ) PMID:16602821; (TS28, RNA in situ) PMID:16602821
- Bclaf1: (TS28, RNA in situ) PMID:16602821; (TS23, RNA in situ) PMID:16602821; 1 more
- Aplnr: (TS23, RNA in situ) PMID:16602821; (TS28, knock-in reporter) PMID:24194600; 2 more
- Nap1l5: (TS23, RNA in situ) PMID:21267068
- Kcnip2: (TS28, RT-PCR) PMID:16112838
- Snca: (TS23, RNA in situ) PMID:16602821; (TS24, immunohistochemistry) PMID:19885730; 10 more
- Chn1: (TS19, RNA in situ) PMID:16602821; (TS28, RNA in situ) PMID:16602821; 2 more

Structure: midbrain
Identifier: EMAPA:16974
Parent terms: part of brain
Child terms with annotated genes: midbrain floor plate (119); midbrain lateral wall (1414); mesencephalic vesicle (17); midbrain roof plate (1799); midbrain meninges (140); cerebral aqueduct (24); midbrain tegmentum (1555); periaqueductal grey (44); midbrain reticular formation (2); midbrain vascular element (9); substantia nigra (122); ventral tegmental area (54); cerebral peduncle (8); mesomere (46)
